TLR2 (Homo sapiens): relations recorded in curated interaction databases

TLR2 interacts with ACVR2A (IntAct/BioGRID) [PMID 28514442]; AKT1 (IntAct/BioGRID) [PMID 24412244]; ANP32B (IntAct/BioGRID) [PMID 24412244]; AP1M1 (IntAct/BioGRID) [PMID 28514442]; ATG16L1 (IntAct/BioGRID) [PMID 23376921, 27273576, 29634390]; BGN (IntAct) [PMID 24480070]; BLK (BioGRID) [PMID 33961781]; BMPR1A (IntAct/BioGRID) [PMID 28514442, 33961781]; CD14 (IntAct/DIP/BioGRID/HPRD) [PMID 10395652, 18765807]; CLEC4M (BioGRID) [PMID 21899704]; CLEC7A (BioGRID) [PMID 21899704]; CREBBP (BioGRID) [PMID 17126870]; CXCR4 (IntAct/DIP) [PMID 18765807, 20802527]; EGFR (IntAct/BioGRID) [PMID 17126326, 24658140, 25402006, 31980649]; FBP1 (IntAct/BioGRID) [PMID 24412244]; HEMGN (IntAct/BioGRID) [PMID 24412244]; HMGB1 (IntAct/HPRD) [PMID 16267105, 20067962]; HRAS (HPRD) [PMID 15496409]; HSP90B1 (HPRD) [PMID 11912201]; HSPD1 (IntAct) [PMID 20067962]; IRAK1 (BioGRID/HPRD) [PMID 10395652]; IRF3 (BioGRID) [PMID 17126870]; ITPRIP (IntAct/BioGRID) [PMID 28514442]; LGR4 (IntAct/BioGRID) [PMID 28514442]; LY96 (BioGRID/HPRD) [PMID 11160242].
TLR2 interacts with MAP2K1 (IntAct/BioGRID) [PMID 24412244]; MAPK8IP3 (HPRD) [PMID 12941697]; MYD88 (IntAct/BioGRID/HPRD) [PMID 15107846, 16293622, 16482509, 17126326, 29990310]; NANS (IntAct/BioGRID) [PMID 24412244]; PIK3AP1 (BioGRID) [PMID 27909057]; PIK3R1 (IntAct/HPRD) [PMID 15007072, 23247210]; RAC1 (HPRD) [PMID 11101877]; RIPK2 (BioGRID/HPRD) [PMID 11894098, 32909611]; SFTPA1 (HPRD) [PMID 11724772]; SIGLEC5 (IntAct) [PMID 25187624]; SIGLEC9 (IntAct) [PMID 25187624]; SMAD1 (IntAct/BioGRID) [PMID 24412244]; STAT5A (IntAct/BioGRID) [PMID 28514442, 33961781]; STK11IP (IntAct/BioGRID) [PMID 28514442]; STX17 (IntAct/BioGRID) [PMID 24412244]; TGFB1 (IntAct/BioGRID) [PMID 24412244]; TICAM1 (HPRD) [PMID 12471095]; TIRAP (IntAct/BioGRID) [PMID 17258210, 18221795]; TLR1 (IntAct/BioGRID/HPRD) [PMID 12077222, 23155421]; TLR10 (IntAct/HPRD) [PMID 15728506, 23155421]; TLR6 (IntAct/HPRD) [PMID 12077222, 20067962, 23155421]; TMEM214 (IntAct/BioGRID) [PMID 28514442, 33961781]; TMOD1 (IntAct/BioGRID) [PMID 24412244]; TOLLIP (BioGRID/HPRD) [PMID 11751856]; TRIM58 (BioGRID) [PMID 31383741].
TLR2 interacts with TRIP6 (HPRD) [PMID 15657077]; USP33 (IntAct/BioGRID) [PMID 28514442, 33961781]; ZG16B (IntAct) [PMID 20802527].
TLR2 is in a complex with TLR1 (IntAct/CORUM) [PMID 14681455, 17889651, 23430250, 33576548, 34180006]; TLR10 (IntAct) [PMID 14681455, 33576548, 34180006]; TLR6 (IntAct) [PMID 14681455, 33576548, 34180006].